Organism: Homo sapiens
Source: miEAA, NPInter mature

microRNAs (1):
hsa-miR-382-3p

microRNA set: AC015987.2
